Panel: Ataxia (part 2 of 2)
Species: Homo sapiens
Database: PanelApp Australia gene panels (green: diagnostic grade; amber: borderline; red: low evidence)
Description: This panel contains genes that cause conditions where ataxia is a prominent feature of the phenotype. This is a consensus panel used and maintained by RMH and VCGS.
Parent terms: is a Neurology and neurodevelopmental disorders

Genes on the panel, continued:
- KIF5A: green, (monoallelic; hereditary spastic paraplegia 10, MONDO:0011408) PMID:40518753 PMID:31286494
- NOL3: red, (monoallelic; Myoclonus, familial cortical) PMID:22926851
- NARS1 (asparaginyl-tRNA synthetase 1): green, (both monoallelic and biallelic; Neurodevelopmental disorder, MONDO:0700092; neurodevelopmental disorder with microcephaly, impaired language, and gait abnormalities, MONDO:0100348) PMID:38495304 PMID:32738225
- PMPCB: green, (biallelic; Multiple mitochondrial dysfunctions syndrome 6, 617954) PMID:29576218
- WWOX: green, (biallelic; Autosomal recessive spinocerebellar ataxia 12, 6143232; Early infantile epileptic encephalopathy 28, 616211)
- AARS2: green, (biallelic; Mitochondrial disease, MONDO:0044970; ovarioleukodystrophy, MONDO:0020506) PMID:39853526 PMID:38507676
- FBXL4: green, (biallelic; Mitochondrial DNA depletion syndrome 13 (encephalomyopathic type), MIM# 615471) PMID:28383868
- LETM1: green, (biallelic; Childhood-onset neurodegeneration with multisystem involvement due to mitochondrial dysfunction (CONDMIM), MIM#620089) PMID:36055214
- INPP4A: green, (biallelic; Neurodevelopmental disorder, MONDO:0700092) PMID:39315527
- WDPCP: red, (biallelic; ?Bardet-Biedl syndrome 15, 615992; ?Congenital heart defects, hamartomas of tongue, and polysyndactyly, 217085)
- PIEZO2: green, (biallelic; arthrogryposis, distal, with impaired proprioception and touch, MONDO:0014941) PMID:27974811 PMID:27653382
- MKS1: green, (biallelic; Joubert syndrome 28)
- DDHD2: green, (biallelic; Autosomal recessive paraplegia 54 (#615033). Complex form of disease ataxia reported amongst the phenotypic features in Citterio et al. (2014), Journal of Neuro)
- SAR1B: red, (biallelic; Chylomicron retention disease, 246700)
- CACNA1A: green, (monoallelic; Episodic ataxia, type 2 MIM#108500)
- MT-ATP6: green, (mitochondrial; Mitochondrial complex V (ATP synthase) deficiency, MONDO:0014471, MT-ATP6-related) PMID:40112238
- EBF3: green, (monoallelic; Hypotonia, ataxia and delayed development syndrome, 617330)
- KIF1C: green, (biallelic; Spastic ataxia 2, autosomal recessive MIM#611302) PMID:24482476 PMID:24319291
- PIGK (phosphatidylinositol glycan anchor biosynthesis class K): green, (biallelic; neurodevelopmental disorder with hypotonia and cerebellar atrophy, with or without seizures, MONDO:0030037) PMID:32220290
- MME: red, (monoallelic; ?Spinocerebellar ataxia type 43, 617018) PMID:27583304
- CEP290: green, (biallelic; Joubert syndrome 5, MIM# 610188) PMID:18327255 PMID:20690115
- ATP1A3: green, (monoallelic; ATP1A3-associated neurological disorder, MONDO:0700002)
- IQSEC2: green, (x-linked; intellectual disability, X-linked 1, MONDO:0010656) PMID:30666632
- MTFMT: green, (biallelic; Combined oxidative phosphorylation deficiency 15 MIM#614947; Mitochondrial complex I deficiency, nuclear type 27 MIM#618248) PMID:26060307 PMID:24461907
- MBOAT7: green, (biallelic; complex neurodevelopmental disorder, MONDO:0100038) PMID:30701556
- PRNP: green, (monoallelic; Multiple allelic disorders reported; Huntington disease-like 1) PMID:2564168 PMID:34324063
- AP1S2: green, (x-linked; Pettigrew syndrome, MIM# 304340)
- MFSD8: green, (biallelic; neuronal ceroid lipofuscinosis 7, MONDO:0012588) PMID:41045016 PMID:39108195
- RFC4: green, (biallelic; Morimoto-Ryu-Malicdan neuromuscular syndrome, MONDO:0975848) PMID:39106866
- SLC52A2: green, (biallelic; Bwon-Vialetto-Van Laere syndrome 2, 614707)
- PEX16 (peroxisomal biogenesis factor 16): green, (biallelic; Zellweger syndrome (614876); Peroxisome biogenesis disorder 8B (#614877)  infantile progressive ataxia and spastic paresis)
- KCTD7: green, (biallelic; progressive myoclonic epilepsy type 3, MONDO:0012721) PMID:38231304 PMID:27742667
- UNC13A: green, (monoallelic; Neurodevelopmental disorder with speech delay, movement abnormalities, and seizures, MIM# 621456) PMID:27648472 PMID:28192369
- NUS1: green, (monoallelic; Epilepsy, myoclonus, ataxia and scoliosis; Mental retardation, autosomal dominant 55, with seizures, 617831) PMID:29100083
- ELOVL5: green, (monoallelic; Spinocerebellar ataxia 38, MIM#615957) PMID:25065913
- KATNIP: green, (biallelic; Joubert syndrome, MONDO:0018772) PMID:40621737 PMID:32164589
- POU4F1: green, (monoallelic; Ataxia; intention tremor) PMID:33783914 PMID:8876243
- TSEN34 (tRNA splicing endonuclease subunit 34): red, (biallelic; ?Pontocerebellar hypoplasia type 2C, 612390)
- KCND3: green, (monoallelic; Spinocerebellar ataxia 19, MIM#	607346) PMID:32823520
- MED27: green, (biallelic; neurodevelopmental disorder with spasticity, cataracts, and cerebellar hypoplasia, MONDO:0859137) PMID:41017421 PMID:37517035
- MT-TV: green, (mitochondrial; Mitochondrial disease (MONDO:0044970), MT-TV-related) PMID:9450773 PMID:12056939
- MED13L: green, (monoallelic; syndromic intellectual disability, MONDO:0000508) PMID:29511999
- TUBA1A: red, (monoallelic; Lissencephaly 3, 611603) PMID:21403111
- TMEM67: green, (biallelic; Joubert syndrome 6, MIM#	610688)
- CACNA1C: green, (monoallelic; Neurodevelopmental disorder, MONDO:0700092) PMID:34163037 PMID:31291898
- NPTX1: green, (monoallelic; cerebellar ataxia MONDO#0000437, NPTX1-related) PMID:34788392 PMID:35288776
- SRPK3: amber, (x-linked; intellectual developmental disorder, X-linked 114, MONDO:0975828) PMID:39073169
- ARV1 (ARV1 fatty acid homeostasis modulator): green, (biallelic; developmental and epileptic encephalopathy, 38, MONDO:0014868) PMID:37749428 PMID:32165008
- SLC9A6: green, (x-linked; Mental retardation, X-linked syndromic, Christianson type, 300243)
- FAT2: green, (monoallelic; Spinocerebellar ataxia 45, MIM#617769) PMID:29053796 PMID:33884300
- INPP5E: green, (biallelic; Joubert syndrome 1)
- ALG6: green, (biallelic; ALG6-congenital disorder of glycosylation 1C, MONDO:0011291) PMID:27287710
- OPA1: green, (both monoallelic and biallelic (but biallelic mutations cause a more severe disease form); OPA1-related optic atrophy with or without extraocular features, MONDO:0800181) PMID:30165240 PMID:28494813
- ARL13B (ARF like GTPase 13B): green, (biallelic; Joubert syndrome 8, MIM#	612291)
- TMEM240: green, (monoallelic; Spinocerebellar ataxia 21, MIM#	607454) PMID:25070513
- WARS2: green, (biallelic; Parkinsonism-dystonia 3, childhood-onset, MIM# 619738; Neurodevelopmental disorder, mitochondrial, with abnormal movements and lactic acidosis, with or without ) PMID:29120065 PMID:31970218
- SCN2A: green, (monoallelic; Early infantile epileptic encephalopathy 11, MIM# 613721)
- VAMP1: amber, (monoallelic; Autosomal dominant spastic ataxia 1, 108600; Spastic ataxia 1, autosomal dominant, 108600) PMID:22958904
- PLD3: amber, (monoallelic; ?Spinocerebellar ataxia 46) PMID:29053796 PMID:30312375
- SQSTM1: green, (biallelic; Neurodegeneration with ataxia, dystonia, and gaze palsy, childhood-onset, MIM# 617145) PMID:27545679
- KCNQ2: amber, (monoallelic; Early infantile encephalopathy 7, 613720; Myokymia, 121200) PMID:22169383 PMID:20962009
- PCDH12 (protocadherin 12): red, (biallelic; cerebellar ataxia, dystonia, retinopathy, and dysmorphism) PMID:30459466
- AIFM1: green, (x-linked; Charcot-Marie-Tooth disease X-linked recessive 4, MONDO:0010689; X-linked hereditary sensory and autonomic neuropathy with hearing loss, MONDO:0010378) PMID:39601015 PMID:37603145
- TSEN2: red, (biallelic; Pontocerebellar hypoplasia type 2B, 612389)
- MTTP: green, (biallelic; Abetalipoproteinemia, 200100; Abetalipoproteinemia)
- HEXB: green, (biallelic; Sandhoff disease, infantile, juvenile, and adult forms, 268800; Sandhoff disease, 268800)
- CSTB: green, (biallelic; Epilepsy, progressive myoclonic 1A (Unverricht and Lundborg), MIM#254800) PMID:9012407 PMID:9054946
- CCDC88C (coiled-coil and HOOK domain protein 88C): amber, (monoallelic; autosomal dominant spinocerebellar ataxia; ?Spinocerebellar ataxia 40, 616053) PMID:25062847 PMID:30398676
- CSF1R: green, (monoallelic; Leukoencephalopathy, diffuse hereditary, with spheroids MIM#221820; ataxia) PMID:24198292 PMID:25563800
- DDX41: green, (biallelic; Inherited retinal dystrophy, MONDO:0019118, DDX41-related) PMID:41646732
- TCTN2 (tectonic family member 2): green, (biallelic; Joubert syndrome 24, MIM#	616654) PMID:25118024 PMID:21565611
- CLN6: green, (biallelic; Ceroid lipofuscinosis, neuronal, 6, MIM# 601780; Ceroid lipofuscinosis, neuronal, Kufs type, adult onset, MIM# 204300) PMID:11791207 PMID:11727201
- SPTBN2: green, (both monoallelic and biallelic; Spinocerebellar ataxia, autosomal recessive 14, MIM#	615386; Spinocerebellar ataxia 5, MIM#	600224) PMID:23236289 PMID:23838597
- KIF7: green, (biallelic; Koubert syndrome 12; Acrocallosal syndrome, Schinzel type)
- BBS4: red, (biallelic; Bardet-Biedl syndrome 4, 615982)
- PNKD: green, (monoallelic; Paroxysmal nonkinesigenic dyskinesia 1, 118800)
- MT-TG: green, (mitochondrial; Mitochondrial disease (MONDO:0044970), MT-TG-related) PMID:8079988 PMID:9199564
- KCNC1: green, (monoallelic; complex neurodevelopmental disorder, MONDO:0100038; progressive myoclonic epilepsy type 7, MONDO:0014521) PMID:42347804 PMID:40765656
- TBCE: green, (biallelic; Encephalopathy, progressive, with amyotrophy and optic atrophy, OMIM #617207)
- TDP1: amber, (biallelic; Spinocerebellar ataxia, autosomal recessive, with axonal neuropathy 1 , MIM# 607250) PMID:31182267 PMID:12244316
- CTBP1: green, (monoallelic; Hypotonia, ataxia, developmental delay, and tooth enamel defect syndrome, MIM#617915) PMID:27094857 PMID:28955726
- AGTPBP1: green, (biallelic; Neurodegeneration, childhood-onset, with cerebellar atrophy, MONDO:0032650)
- PAX6: red, (biallelic; Aniridia, 106210; Aniridia, Cerebellar Ataxia, And Mental Retardation)
- EIF2B5: green, (biallelic; Leukoencephalopathy with vanishing white matter MIM#603896)
- ACBD6: green, (biallelic; Neurodevelopmental disorder with progressive movement abnormalities, MIM# 620785) PMID:37951597
- CEP41: green, (biallelic; Joubert syndrome 15, MIM# 614464) PMID:22246503
- KIF1A: green, (monoallelic; Neurodevelopmental disorder, MONDO:0700092) PMID:38785164 PMID:38681507
- SPG7: green, (biallelic; Spastic paraplegia 7 (#607259) complex forms of the disease. Actually associated with a range of phenotypes including adult-onset ataxia; Autosomal recessive sp)
- ARSA: green, (biallelic; Metachromatic Leukodystrophy, 250100; Metachromatic leukodystrophy (#250100))
- EPM2A (EPM2A glucan phosphatase, laforin): green, (biallelic; Progressive myoclonic epilepsy 2A, Lafora, 254780; Epilepsy, progressive myoclonic 2A (Lafora) 254780)
- SLC27A3: red, (biallelic; Inherited neurodegenerative disorder, MONDO:0024237, SLC27A3-related)
- ABCB7: green, (x-linked; Anaemia, sideroblastic, with ataxia, MIM# 301310) PMID:10196363 PMID:10196363
- SPTAN1: green, (monoallelic; Spastic paraplegia 91, autosomal dominant, with or without cerebellar ataxia MONDO:0957813) PMID:36331550
- HARS2: red, (biallelic; Perrault syndrome 2, MIM#	614926) PMID:31827252
- FGF14: green, (monoallelic; Spinocerebellar ataxia 27 MIM#609307)
- SKOR2: green, (biallelic; Valence-Farazi cerebellar ataxia syndrome, MIM# 621386) PMID:40890458 PMID:29997391
- GRM1: green, (biallelic; Spinocerebellar ataxia, autosomal recessive 13; Spinocerebellar ataxia 44, 617691, autosomal recessive spinocerebellar ataxia type 13, 614831)
- MAN2B1: green, (biallelic; alpha-mannosidosis, MONDO:0009561) PMID:35242565 PMID:34486965
- TTPA: green, (biallelic; Ataxia with isolated vitamin E deficiency, MIM#	277460)
- RNF220: green, (biallelic; Leukodystrophy, hypomyelinating, 23, with ataxia, deafness, liver dysfunction, and dilated cardiomyopathy, MIM# 619688; Leukodystrophy) PMID:33964137 PMID:10881263
- EIF2B3 (eukaryotic translation initiation factor 2B subunit gamma): green, (biallelic; Leukoencephalopathy with vanishing white matter MIM#603896)
- SETX: green, (biallelic; Spinocerebellar ataxia, autosomal recessive, with axonal neuropathy 2 MIM#606002)
- DNM1L: green, (monoallelic; encephalopathy due to mitochondrial and peroxisomal fission defect, MONDO:0054865) PMID:41244260 PMID:38481935
- C19orf12: green, (biallelic; neurodegeneration with brain iron accumulation 4, MONDO:0013674) PMID:39755877
- OGDHL: green, (biallelic; Yoon-Bellen neurodevelopmental syndrome, MONDO:0859221) PMID:34800363
- NDUFA13: green, (biallelic; mitochondrial complex I deficiency, nuclear type 28, MONDO:0032632) PMID:39963288
- GALC: green, (biallelic; Krabbe disease, MONDO:0009499) PMID:36341094 PMID:35002157
- PRPS1: amber, (x-linked; Adult-onset progressive ataxia, congenital strabismus, infantile-onset hearing loss, retinal dystrophy) PMID:33898739 PMID:28967191
- MT-CO2: green, (mitochondrial; Mitochondrial respiratory chain complex deficiency, MONDO:0000066, MT-CO2-related) PMID:34325999 PMID:30315213
- ZNF423: red, (biallelic; Nephronophthisis 14)
- PIGS: green, (biallelic; Developmental and epileptic encephalopathy 95, OMIM # 618143) PMID:30269814 PMID:33410539
- POLR3A: green, (biallelic; POLR3A-related disorder MONDO:0700276)
- CLN5: green, (biallelic; Ceroid lipofuscinosis neuronal 5, MIM# 256731)
- TMEM138: amber, (biallelic; Joubert syndrome 16, MIM#	614465)
- EXOSC3: red, (biallelic; Pontocerebellar hypoplasia, type 1B, 614678)
- ERCC6: green, (biallelic; Cockayne syndrome type 2, MONDO:0019570) PMID:38674442 PMID:37532514
- SYNGAP1: amber, (monoallelic; Autosomal dominant mental retardation 5, 612621) PMID:26989088
- MKKS: amber, (biallelic; Bardet-Biedl syndrome 6, 605231) PMID:15637713
- KCNA2: green, (monoallelic; Early infantile encephalopathy 32, 616366) PMID:29050392
- MRE11 (MRE11 double strand break repair nuclease): green, (biallelic; Ataxia-Telangiectasia-Like Disorder; Ataxia-telangiectasia-like disorder 1, 604391)
- TWNK: green, (both monoallelic and biallelic; Mitochondrial DNA depletion syndrome 7, 271245; Ataxia Neuropathy Spectrum Disorders, Dominant)
- MT-TL1: green, (mitochondrial; MERRF syndrome, MONDO:0010790; Mitochondrial disease, MONDO:0044970) PMID:40787093 PMID:40707189
- OPHN1: green, (x-linked; X-linked mental retardation with cerebellar hypoplasia and distinctive facial appearance, 300486; Mental retardation, X-linked, with cerebellar hypoplasia and d)
- DNAJC3: green, (biallelic; juvenile-onset diabetes mellitus-central and peripheral neurodegeneration syndrome, MONDO:0014523) PMID:34654017 PMID:34630333
- MT-TY (mitochondrially encoded tRNA tyrosine): green, (mitochondrial; Mitochondrial disease (MONDO:0044970), MT-TY-related) PMID:11071502 PMID:11756614
- TPP1: green, (biallelic; Autosomal recessive spinocerebellar ataxia 7, 609270; Neuronal ceroid lipofuscinosis, 204500)
- NOVA2: green, (monoallelic; Neurodevelopmental disorder with or without autistic features and/or structural brain abnormalities, OMIM #618859)
- EIF2B2: green, (biallelic; Leukoencephalopathy with vanishing white matter MIM#603896)
- TMEM231: amber, (biallelic; Joubert syndrome 20, MIM# 614970; Meckel syndrome 11 615397)
- DOCK3 (dedicator of cytokinesis 3): green, (biallelic; Neurodevelopmental disorder with impaired intellectual development, hypotonia, and ataxia, MIM#618292)
- SLC9A1: green, (biallelic; Lichtenstein-Knorr Syndrome, MIM#	616291) PMID:25205112 PMID:30018422
- MTNAP1: amber, (biallelic; Mitochondrial disease, MONDO:0044970) PMID:41720819
- FOLR1 (folate receptor alpha): green, (biallelic; Neurodegeneration due to cerebral folate transport deficiency, 613068; Neurodegeneration due to cerebral folate transport deficiency)
- GOSR2: green, (biallelic; Epilepsy, progressive myoclonic 6, 614018; Progressive myoclonic epilepsy 6, 614018)
- VPS13D: green, (biallelic; Spinocerebellar ataxia, autosomal recessive 4, MIM#	607317) PMID:29604224 PMID:29518281
- NHLRC1: green, (biallelic; Progressive myoclonic epilepsy 2B, Lafora, 254780; Epilepsy, progressive myoclonic 2B (Lafora) 254780)
- FAM149B1 (family with sequence similarity 149 member B1): green, (biallelic; Joubert syndrome 36, MONDO:0032902) PMID:34828254 PMID:30905400
- PNPT1: green, (monoallelic; Spinocerebellar ataxia 25, MIM#	608703) PMID:35411967 PMID:37935417
- PCNA: amber, (biallelic; hereditary ataxia MONDO:0100309)
- TBC1D23: green, (biallelic; Pontocerebellar hypoplasia type 11, 617695) PMID:28823707 PMID:28823706
- MT-TE: green, (mitochondrial; Mitochondrial disease (MONDO:0044970), MT-TE-related) PMID:8155739 PMID:21194154
- MLC1 (modulator of VRAC current 1): green, (biallelic; megalencephalic leukoencephalopathy with subcortical cysts 1, MONDO:0024555) PMID:41483250 PMID:35468122
- ATP2B3: green, (x-linked; Spinocerebellar ataxia, X-linked 1) PMID:37821930 PMID:36207321
- DNAJC5: green, (monoallelic; Ceroid lipofuscinosis, neuronal, 4 (Kufs type), MONDO:0008083)
- RPGRIP1L: green, (biallelic; Joubert syndrome 7, MIM#	611560)
- CHP1: amber, (biallelic; Spastic ataxia 9, autosomal recessive, OMIM #618438) PMID:29379881 PMID:32787936
- GFAP: green, (monoallelic; Alexander disease, 203450; Autosomal Dominant Ataxia)
- AFG3L2: green, (both monoallelic and biallelic; Spastic ataxia 5, autosomal recessive MIM#614487; Spinocerebellar ataxia 28 MIM#610246) PMID:20725928
- SCN1A: green, (monoallelic; Epileptic encephalopathy, early infantile, 6 (Dravet syndrome), MIM# 607208) PMID:27264139 PMID:27817982
- MT-ND5: green, (mitochondrial; Leber hereditary optic neuropathy, MONDO:0010788; MELAS syndrome, MONDO:0010789) PMID:35719398 PMID:34025555
- HSPD1: green, (monoallelic; hypomyelinating leukodystrophy 4, MONDO:0012824) PMID:39500555
- UBR4: amber, (monoallelic; ?Episodic ataxia; Episodic ataxia type 8, 616055) PMID:29062094 PMID:23982692
- MT-TK: green, (mitochondrial; MERRF syndrome, MONDO:0010790; Mitochondrial disease, MONDO:0044970) PMID:34025555 PMID:32538863
- BCKDHB: green, (biallelic; Episodic ataxia during metabolic crises; paroxysmal nonkinesigenic dyskinesia)
- POLR3B: green, (biallelic; Leukodystrophy, hypomyelinating, 8, with or without oligodontia and/or hypogonadotropic hypogonadism, MIM#614381) PMID:22036171 PMID:22036172
- MAPK8IP3: amber, (monoallelic; Neurodevelopmental disorder with or without variable brain abnormalities OMIM# 605431) PMID:30612693 PMID:30945334
- ATCAY: green, (biallelic; Ataxia, cerebellar, Cayman type, MIM# 601238; MONDO:0011025) PMID:14556008 PMID:29449188
- CAPN1: amber, (biallelic; Spastic paraplegia 76, autosomal recessive, 616907; MONDO:0014827) PMID:27320912 PMID:29678961
- SRD5A3: green, (biallelic; Kahrizi syndrome, 612713; Congenital disorder of glycosylation, type Iq, 612379)
- SAMD9L: green, (monoallelic; Spinocerebellar ataxia 49, MIM# 619806; Ataxia-pancytopaenia syndrome, MIM# 159550) PMID:35310830 PMID:33884299
- MAB21L1: green, (biallelic; cerebellar, ocular, craniofacial, and genital syndrome, MONDO:0032774) PMID:30487245
- SPR: green, (both monoallelic and biallelic; Dopa-responsive dystonia due to sepiaterin reductase deficiency, 612716; Dystonia, dopa-responsive, due to sepiapterin reductase deficiency 612716)
- RFC1: green, (biallelic; Cerebellar ataxia, neuropathy, and vestibular areflexia syndrome MIM#614575) PMID:30926972 PMID:33103729
- RFXANK: amber, (biallelic; Progressive Ataxia and Neurologic Regression; MHC class II deficiency, complementation group B MIM#209920) PMID:23314770
- CLP1 (cleavage factor polyribonucleotide kinase subunit 1): amber, (biallelic; pontocerebellar hypoplasia type 10, MONDO:0014349) PMID:38622473 PMID:34584079
- ABCA2: green, (biallelic; intellectual developmental disorder with poor growth and with or without seizures or ataxia, MONDO:0032930) PMID:38228874
- CEP120: green, (biallelic; Joubert syndrome 31, MONDO:0033310) PMID:38050708 PMID:27208211
- TMEM237: green, (biallelic; Joubert syndrome 14, MIM#	614424)
- GBA2: green, (biallelic; Spastic paraplegia 46, autosomal recessive, MIM# 614409; MONDO:0013737) PMID:23332916 PMID:23332917
- MTO1: green, (biallelic; Mitochondrial disease, MONDO:0044970) PMID:29331171
- TTC8: red, (biallelic; Bardet-Biedl syndrome 8, 615985)
- PEX7: green, (biallelic; Refsum disease; Peroxisome biogenesis disorder 9B, MIM#614879)
- TUBB2A: red, (monoallelic; ?progressive spastic ataxia syndrome resembling sacsinopathy; Complex cortical dysplasia with other brain malformations 5, 615763) PMID:29547997 PMID:32203252
- POLG: green, (biallelic; Mitochondrial DNA depletion syndrome 4A (Alpers type) MIM#203700; Mitochondrial DNA depletion syndrome 4B (MNGIE type) MIM#613662)
- KCNJ10: green, (biallelic; Seizures, Sensorineural Deafness, Ataxia, Mental Retardation, and Electrolyte Imbalance Syndrome; SESAME syndrome, 612780)
- KCNMA1 (potassium calcium-activated channel subfamily M alpha 1): green, (monoallelic; Liang-Wang syndrome, MONDO:0032886; Neurodevelopmental disorder, MONDO:0700092) PMID:35730691 PMID:35156297
- ATL2: red, (monoallelic; Cerebellar ataxia, MONDO:0000437, ATL2-related)
- CASK: green, (x-linked; FG syndrome 4, 300422; Intellectual developmental disorder and microcephaly with pontine and cerebellar hypoplasia MIM#300749)
- TMEM216: green, (biallelic; Joubert syndrome 2, MIM#	608091) PMID:20036350 PMID:20512146
- WFS1 (wolframin ER transmembrane glycoprotein): green, (biallelic; Wolfram syndrome 1, 222300) PMID:25211237
- ADPRS: green, (biallelic; Neurodegeneration, childhood-onset, stress-induced with variable ataxia and seizures, 618170) PMID:30100084 PMID:30401461
- ATG5: amber, (biallelic; ?Spinocerebellar ataxia, autosomal recessive 25) PMID:16625204 PMID:26812546
- COQ8A: green, (biallelic; Coenzyme Q10 deficiency, primary, 4 MIM#612016) PMID:32337771
- SNAP25: green, (monoallelic; ?Myasthenic syndrome, congenital, 18, 616330; cerebellar ataxia and seizures) PMID:29491473 PMID:25381298
- MINPP1: green, (biallelic; pontocerebellar hypoplasia, MONDO:0020135) PMID:40508022 PMID:33257696
- SIDT2: amber, (biallelic; Lysosomal storage disease, MONDO:0002561, SIDT2-related)
- VRK1: amber, (biallelic; Pontocerebellar hypoplasia type 1A, 607596) PMID:19646678 PMID:21937992
- EEFSEC: green, (biallelic; Neurodevelopmental disorder with progressive spasticity and brain abnormalities, MIM#621102) PMID:39753114
- DHDDS: green, (monoallelic; Developmental delay and seizures with or without movement abnormalities, OMIM:617836) PMID:29100083 PMID:33798445
- TCTN3: green, (biallelic; Joubert syndrome 18, MIM# 614815; Orofaciodigital syndrome IV, MIM# 258860) PMID:22883145 PMID:25118024
- CBY1: green, (biallelic; intellectual disability; cerebellar ataxia) PMID:33131181 PMID:25103236
- CEP104: green, (biallelic; Joubert syndrome 25, MONDO:0014770; ciliopathy, MONDO:0005308) PMID:41965849 PMID:35359234
- GPAA1: green, (biallelic; Glycosylphosphatidylinositol biosynthesis defect 15, 617810)
- BBS10: red, (biallelic; Bardet-Biedl syndrome 10, 615987)
- ATP7B: red, (biallelic; Wilson disease 277900; Wilson disease, 277900)
- TARS2: green, (biallelic; combined oxidative phosphorylation defect type 21, MONDO:0014398) PMID:37454282
- COX20: green, (biallelic; Mitochondrial complex IV deficiency, 220110; Mitochondrial complex IV deficiency)
- TRIM32: red, (biallelic; Muscular dystrophy, limb-girdle, autosomal recessive 8, 254110; ?Bardet-Biedl syndrome 11, 615988)
- CHCHD10: red, (monoallelic; autosomal dominant mitochondrial myopathy with exercise intolerance MONDO:0014532) PMID:24934289
- FXN (frataxin): green, (biallelic; Friedreich ataxia MIM#229300)
- TELO2: green, (biallelic; TELO2-related intellectual disability-neurodevelopmental disorder, MONDO:0014848) PMID:36797513
- PIK3R5: red, (biallelic; Ataxia-oculomotor apraxia 3, OMIM #615217)
- MARS2: green, (biallelic; Spastic ataxia 3, autosomal recessive MIM#611390)
- PYCR2: green, (biallelic; hypomyelinating leukodystrophy 10, MONDO:0014632) PMID:27860360 PMID:27130255
- AMPD2: red, (biallelic; Pontocerebellar hypoplasia, type 9, 615809)
- NEFM: red, (biallelic; Cerebellar ataxia, MONDO:0000437) PMID:41913087
- SLC17A5: green, (biallelic; Salla disease; Sialic acid storage disease, severe infantile type, MIM# 269920) PMID:26171070
- CLCN2: green, (biallelic; Leukoencephalopathy with ataxia, MIM# 615651) PMID:29403011 PMID:29403012
